KIAA1217 (Homo sapiens): relations recorded in curated interaction databases

KIAA1217 interacts with ABI1 (IntAct/BioGRID) [PMID 32296183]; ABI2 (IntAct/BioGRID) [PMID 25416956, 29892012, 32296183]; AFDN (BioGRID) [PMID 34079125]; ALKBH7 (IntAct/BioGRID) [PMID 32296183]; ANK3 (BioGRID) [PMID 34079125]; AR (BioGRID) [PMID 32814769]; ATG16L1 (BioGRID) [PMID 37689310]; BICD2 (BioGRID) [PMID 28718761]; BTF3 (BioGRID) [PMID 33644029]; CDH1 (BioGRID) [PMID 25468996]; CNTROB (IntAct/BioGRID) [PMID 26638075]; CTNNA1 (BioGRID) [PMID 34079125]; CTNNB1 (BioGRID) [PMID 34079125]; DCTN1 (BioGRID) [PMID 34079125]; DYRK1A (BioGRID) [PMID 30979931]; ECH1 (IntAct) [PMID 29426014]; ECI2 (IntAct) [PMID 29426014]; EGFR (BioGRID) [PMID 28065597]; EPB41L4A (BioGRID) [PMID 34079125]; ESR2 (BioGRID) [PMID 29509190]; EXOC8 (IntAct/BioGRID) [PMID 32296183]; EXOSC5 (IntAct/BioGRID) [PMID 16189514]; FHL2 (IntAct/BioGRID) [PMID 21516116, 25416956]; FLOT1 (BioGRID) [PMID 34079125]; FXR2 (IntAct/BioGRID) [PMID 16189514].
KIAA1217 interacts with GCC1 (IntAct/BioGRID) [PMID 16189514]; GFAP (IntAct) [PMID 32814053]; GJA1 (BioGRID) [PMID 34079125]; GOLGA2 (IntAct/BioGRID) [PMID 25416956, 32296183]; HNRNPL (BioGRID) [PMID 28611215]; HNRNPLL (BioGRID) [PMID 26344197]; HOOK2 (IntAct) [PMID 34882091]; HSBP1 (IntAct/BioGRID) [PMID 25416956]; HSPB1 (BioGRID) [PMID 30669930]; HTT (IntAct) [PMID 32814053]; IMPDH2 (BioGRID) [PMID 34079125]; INCA1 (IntAct/BioGRID) [PMID 32296183]; JPH3 (IntAct) [PMID 32814053]; KDM1A (BioGRID) [PMID 34079125]; KRAS (BioGRID) [PMID 34079125]; KRT15 (IntAct/BioGRID) [PMID 16189514, 25416956]; KRT18 (BioGRID) [PMID 34079125]; KRT27 (IntAct/BioGRID) [PMID 32296183]; KRT31 (IntAct/BioGRID) [PMID 32296183]; LATS1 (BioGRID) [PMID 34079125]; LCK (BioGRID) [PMID 34079125]; LIPA (BioGRID) [PMID 35831314]; LRRK1 (IntAct) [PMID 24947832]; LYN (BioGRID) [PMID 34079125]; LZTS2 (BioGRID) [PMID 29395067].
KIAA1217 interacts with MAPRE1 (BioGRID) [PMID 29162697, 34079125, 35271311]; MAPRE3 (BioGRID) [PMID 34079125]; MICU2 (BioGRID) [PMID 26186194]; MYC (BioGRID) [PMID 35013218]; NAA40 (BioGRID) [PMID 33916271]; NARS1 (BioGRID) [PMID 26344197]; NCK2 (IntAct/BioGRID) [PMID 16189514]; NDC80 (BioGRID) [PMID 34079125]; NEK4 (IntAct/BioGRID) [PMID 25798074]; NIN (BioGRID) [PMID 28718761]; NINL (IntAct/BioGRID) [PMID 26638075, 28718761]; PARD3 (BioGRID) [PMID 34079125]; PCM1 (BioGRID) [PMID 34079125]; PFN1 (BioGRID) [PMID 34079125]; PKHD1 (BioGRID) [PMID 34079125]; PPP1CC (BioGRID) [PMID 30344098]; PRKDC (IntAct/BioGRID) [PMID 30021884]; PRPH (IntAct/BioGRID) [PMID 32814053, 34079125]; PTK6 (IntAct/BioGRID) [PMID 32296183]; PXN (BioGRID) [PMID 34079125]; RAB4A (BioGRID) [PMID 34079125]; RAC3 (BioGRID) [PMID 31871319]; RET (BioGRID) [PMID 34079125]; RHOT2 (BioGRID) [PMID 32877691]; RINT1 (IntAct/BioGRID) [PMID 32296183].
KIAA1217 interacts with RMND5A (BioGRID) [PMID 29911972]; RND3 (BioGRID) [PMID 31871319]; RNF43 (BioGRID) [PMID 34702444]; SEC16A (IntAct/BioGRID) [PMID 26496610]; SHMT2 (BioGRID) [PMID 22658674]; SIAH1 (IntAct/BioGRID) [PMID 25416956]; SORBS3 (IntAct/BioGRID) [PMID 16189514]; SOX2 (BioGRID) [PMID 34732716]; STIL (BioGRID) [PMID 34079125]; SYNE3 (BioGRID) [PMID 34079125]; TBK1 (IntAct/BioGRID) [PMID 32707033]; TEX11 (IntAct/BioGRID) [PMID 16189514]; TIPARP (BioGRID) [PMID 35439318]; TRAF1 (IntAct/BioGRID) [PMID 25416956]; TRAF2 (IntAct/BioGRID) [PMID 32296183]; TRIB2 (IntAct/BioGRID) [PMID 28514442, 33961781]; VIM (BioGRID) [PMID 34079125]; VIRMA (BioGRID) [PMID 29507755]; VPS52 (IntAct/BioGRID) [PMID 25416956]; WASF3 (IntAct/BioGRID) [PMID 28514442]; XPO1 (BioGRID) [PMID 26673895]; YWHAH (IntAct/BioGRID) [PMID 36931259]; ZRANB1 (BioGRID) [PMID 35944360]; ZYX (BioGRID) [PMID 34079125].